# POLR2A bone marrow macrophage mm9

Organism: Mus musculus
Source: Enrichr library ENCODE TF ChIP-seq 2015
Set type: target genes near binding peaks of a transcription factor in ChIP experiments
Resource: http://genome.ucsc.edu/ENCODE/downloads.html

Genes (2000):
Atp1b3, Camta2, Gmppa, Ndrg1, Sike1, Ccdc88a, Dnajb4, Nipa2, C920021L13Rik, Il10ra, Gm4890, H2ac20, Snord104, Ptafr, Sertad2, Lyn, Rnf34, Def6, Gadd45b, Slc20a1, Pitrm1, Mrpl14, Polr1d, 1110038B12Rik, Fcf1,
Rnf225, Slc37a4, D430020J02Rik, Uchl5, Ddb1, Bloc1s6, H4c2, Sufu, Mafb, Nfat5, 3830408C21Rik, Ern1, Arid4b, Gatad1, Anapc4, Atp6v0b, Matk, Rpe, Rbm15b, Slc67a1, Rnpc3, Tra2a, Dctn3, Khdc4, Kctd3,
H4c1, Heca, Nin, Mrps2, Man1c1, Slc39a8, Slc16a1, Psmb7, Pgls, Klhl24, Snx16, Eif2b1, Kansl2, Pskh1, Rassf5, Mrpl1, Oxa1l, Mir484, D16Ertd472e, Cdc25c, Ubr5, Tm2d1, Pxn, Gnai2, A930015D03Rik,
Mrpl22, Wdr41, Cpd, A330041J22Rik, Capn7, Ccnl1, Mindy2, Pts, Ptms, Rpl34, Brwd1, Chaserr, Hilpda, Psma1, Hdhd3, Tamm41, Gch1, Dnajb6, Paqr7, Krit1, Usp24, Cby1, Cenpt, Bpnt2, Tyw2,
Scap, Hycc1, Sap30l, Cryz, Nop58, 6230400D17Rik, Cnga3, Iah1, Slc9a1, Prnp, Lhfpl7, Azin2, Siae, Trio, Kyat3, Ifrd1, Sh3bgrl3, Rps15, Manba, Rps27, Abca1, Rbm7, Stk40, Fbxl4, Kif1b,
Gls, Kdm2a, Kdm3a, Cfp, Tsn, Cpne3, Eme2, Zfp68, Kin, Ambra1, Fbxl6, Ears2, Esyt1, Mrnip, Fnbp1l, Ppt1, Pik3c2a, Tmem26, Rac2, Castor2, Rpp30, Mlec, Tmem220, Ticam2, Grina, Lrguk,
Lypla1, Phospho2, Mgat5, Rabggta, Ndufs7, H1f4, Cd164, Gpatch8, Rpusd1, Slc12a2, Alg3, Ufl1, Fbxo34, Gadd45a, Yipf3, Itsn1, Jmjd4, Yod1, Cox10, Amd1, Parp1, Dennd5a, Dgat2, Ak3, Fance,
Gk5, Bcl2l11, Wdr90, Hsbp1, Daglb, Yipf1, Rrp1, Ankrd37, Itgb8, Neat1, Aplp2, Tmem131, Zdhhc18, BC029722, Zc3h13, Prxl2a, Gatb, Wasf2, Uhrf2, Ascc2, Mical3, Hdhd5, Irf8, Cadm1, Ddx5,
Sdhaf3, Btg2, Tgs1, Lin9, Rpl36, Prkn, Ephx1, Nabp1, Ncbp2, Atad2b, Tuba1a, Plekha1, 9530068E07Rik, Snrnp35, Eif3f, Ddx46, Eml3, Surf1, Alkbh2, Peak1, Ust, Pfn1, Pcbp4, Dhx9, Uck1, Rpl13a,
Gtf2f2, Lrp5, Tjap1, Bahcc1, Galc, Hspa5, Cstf2, Hibadh, Fa2h, Ebag9, Ttc1, Smad1, Zfp36l1, Dera, Ece2, Gm15408, Mycbp2, Bdp1, Wdfy3, Plod1, Ezr, Tatdn1, Metrnl, Igsf9b, Ppp1r35,
Antxr2, Top2b, Sco1, Sox9, Tmem260, Chchd7, Jak3, 1810021B22Rik, Man2c1, Nup35, Edc4, Rras2, Hexim1, Gdap2, Spryd4, Chd4, Fabp4, Aggf1, Marchf3, Slbp, Mbd1, Rbm4, Dusp19, Marchf7, Brd1,
Fpgs, Bpgm, Plau, Lonp1, Necap2, Wls, 4931406H21Rik, H4c3, Arl4d, Rpl22l1, Bud13, Ppif, Ankfy1, Nufip2, Ncbp3, Krcc1, Rasa3, Nubp2, Zfp334, Mea1, Arhgap31, Lzts3, 2810002D19Rik, Gstp1, Cyfip1,
Lmtk2, Arhgap9, Ndor1, Epdr1, Lrrk1, Spc25, Fads2, Gltp, Pstk, Fkbp5, Cdk1, Rab29, Prdx4, Psmd10, Vta1, Ambp, Nod1, Emc3, Ecm1, Uap1l1, Eif2d, Rps20, Ccdc9, Qars1, Tmed4,
Tmbim4, Tbcd, C030006K11Rik, Tmem184c, Depdc5, H1f2, Ncln, Pigq, Fhl4, Pxmp2, Pmp22, Lman2l, Tnfaip8l2, Arpc3, Gorab, Ino80dos, Snx27, Irf4, Nlk, Bbs10, Eya3, Dnajc30, Chfr, Snx8, Fzd5, Arfip1,
Tmem38b, Yju2, Ndfip1, Atp1a3, Crk, Mertk, Ppie, Cd14, Adss1, Dmac2l, Cul7, Vps36, Zfp830, Setd6, Pdp2, Llgl2, Cs, Txlng, Dhdh, Gtf3c2, Lrr1, Mib1, Ngrn, Mtcp1, Irs3,
Rpl8, Hus1, Pfn2, Fbxo22, Itm2b, Id2, Dock2, Dvl2, Ube2q2, Hipk3, Cab39, Prps2, Glul, Gprasp3, Uso1, Pgd, Rbm19, Urgcp, Tmem41b, Alkal1, Ddx1, Pias1, Mrpl57, Sec11a, Scamp3,
Brme1, Ctsl, Fndc3a, Lonrf3, Arfgap2, A630066F11Rik, Nkapl, Ubqln2, Slc5a3, D7Ertd143e, Lsm12, Tspan3, Kat8, Zfp82, Pycr1, Aif1, Ube2q1, Asrgl1, Nrros, Mcat, Atp6v1h, Zc3hc1, Epg5, Afg3l2, Parp2,
Pacc1, Prpsap1, AW554918, Psmd6, Lrch3, C5ar2, Dstn, Selenom, Trdmt1, Strip1, 2810021J22Rik, Hdgfl2, Sh2b3, Mtf2, Ube3c, Urod, Gpi1, Efhd2, Ndufab1, Tmed10, Dis3l2, Pcgf3, 2300009A05Rik, Mrpl42, Lcp1,
Gcn1, Anp32e, Rnf227, Ssh3, Ulk2, Ap1s2, Sec61a2, Ptrh2, Slc41a2, Fbxo38, Chek1, Snrpd2, Baz1a, Hspa4, Safb, Fbxo25, 9130008F23Rik, Asf1b, Trappc9, 5730455P16Rik, Caprin2, Prdx1, Rictor, Acsf3, Ech1,
Gpn1, Ogfod3, Arvcf, Ndufaf8, Socs1, Ndufb3, Champ1, Mlxip, Haus1, Entpd6, Mfsd2a, 1700020M21Rik, Kctd7, Mcur1, Diablo, Serpine1, Tmem273, Dcun1d5, Dnajc15, MARC2, Il17ra, Ifi30, Sirt1, Poglut1, Ogfrl1,
Pus7, Arel1, Tvp23b, Map7d1, Ccdc28a, Gtf3c1, Rab11fip5, P2ry6, Nr2c2ap, Slc30a1, Galnt12, Prpf4, Mpzl1, Pdlim7, Sptb, Gsto2, Nr4a1, Mettl18, Vps11, Plagl2, Xpo4, Stag1, Inpp5e, 5031434O11Rik, BC037034,
Apobr, Calm1, Sdc4, Hyls1, Cxcr4, Cyba, Zbtb45, Irak4, Lrrc57, Sumo1, Ylpm1, Ppp1ca, Nr1d1, Pofut2, Srsf7, 1810055G02Rik, Spdye4b, Med21, Paf1, Timm9, Pcmtd2, Gpatch4, Ca13, Chchd3, Acat1,
Fahd2a, Zfp945, Lrrc20, 2410006H16Rik, Isyna1, Rps26, Plbd1, Xpo1, Akr7a5, Smim14, Etohd2, Als2, 1700101I11Rik, Junb, Cdc42ep4, Qpctl, Tarbp1, Hscb, Vti1a, Ttc39b, Nfkbie, AF251705, Surf6, Rpa2, Bola1,
Slc25a23, Pgrmc2, Tmem116, Pkd2l2, Pimreg, Blmh, Snhg16, BC031181, Fbxl21, Slc15a4, Gga2, Tmem243, Actg1, Klhl25, Fbxo10, Atp1a1, Irak1bp1, Hap1, Snx17, Cad, Fus, Alg12, Mgst3, Phf21a, Inpp4a,
Gphr, 2810408I11Rik, Afg3l1, Rpsa, Trit1, Tbc1d23, Timm44, Ccnd3, Pitpnc1, Me2, Usp40, Nkain3, Tcp1, Atg14, Rps19bp1, Tmem150b, 2610318N02Rik, Mettl6, Snapc1, Arf3, Aldh6a1, Mat2a, Igsf6, Vps54, Snx18,
Cep41, Mybl2, Snrnp27, Bicd1, Ccdc107, Rassf4, Tprn, Mrpl35, Snx2, Dhx37, Hectd3, Alg8, Mirt1, Ivd, Prr14l, Pex7, Gpatch2, Synrg, Optn, Snrpb2, Dusp1, Mri1, Adrb2, Apbb3, Nubpl,
Ncbp2as2, Mir503hg, Nod2, Prkcd, Mfge8, Msrb2, Pisd, Gng12, Clk4, Zc3h4, Armc5, Taf4b, Nudt3, Fkbp4, Sfpq, Rnf168, Ndufb10, Abca2, Grpel1, Zfr2, Lman2, Nkiras2, Mis18bp1, Arfgef2, Rbm5,
Mdh2, Vim, Ccdc61, Edc3, Xbp1, H6pd, Ahnak, Mien1, Hnrnpa0, Hmgxb3, Plpp6, Fdx2, Zkscan8, Bhlhe40, Dok3, Zfp426, 5730522E02Rik, Paip2, Mctp1, Tmem203, Zfp652os, Tmem126b, Lipt2, Clic4, Gm12669,
Rabggtb, Cd248, Klhl11, Prpf3, Ccno, 1810034E14Rik, Fra10ac1, Gata3un, Ero1b, H2-K2, Gpc2, Zfp39, Acad10, Mpp1, Sumf2, Rasgef1a, Cdc20, Dbr1, Slc22a5, P2rx6, Tmem221, Smim10l1, Srf, Mrpl15, Ndufa8,
Rfc3, Dip2c, Tmem63c, Top3b, Tubb4b, 4933405D12Rik, Baiap2, En1, Smad4, Ncoa7, Timm50, Sgta, Eapp, Map2k3, Rint1, Cgrrf1, Cep15, Crot, E2f6, Dtd1, Snrnp48, Rpl29, Prmt7, Timm21, Pik3r4,
Mms19, Elmod2, Scaf11, B4galt7, Vps13a, Terf2, Atf7ip, Mkln1, Vegfa, Mfap1a, Tango6, Tent5c, Zbed5-ps, Col25a1, App, Ralgapa2, Abcb10, Zbtb24, Cog6, Gatc, Lix1l, Tep1, Fos, Decr1, AA474331,
Tubb2a, Eepd1, Zfp704, Pcf11, Traf3, Malat1, Fmr1os, Mpv17, Nfrkb, Klf10, Sash1, Dynll1, Pigg, Socs4, Shisa5, Oas1b, Gstcd, Tap1, Pex14, Trpc4ap, Casp8ap2, Atp2a2, Stam2, Eno1, Abraxas1,
Fbxo28, Fech, Gm5069, Lrrc40, Fbxo8, Aldh3a2, Rpl32, Ndufb4, Ddit4, Churc1, Lemd2, Lgr4, BC051628, Glrx, Gm9054, Tnip1, Ufd1, Dpp7, Copg1, Eps15l1, Fkbp7, Cemip2, Igfbp4, 2210016L21Rik, Mrps18a,
4930539J05Rik, Rnf2, Mir5122, Thoc5, Fmo5, Commd6, Leo1, Eloc, Zkscan6, 2410004B18Rik, BC020402, Calcrl, Fam168a, Tbc1d10a, Rac1, Hmox1, Gfm1, Casp3, Zfp11, Sox4, Zkscan1, Pik3r5, Dnajc2, Napb, Msn,
Man1b1, Commd3, 5730420D15Rik, Tmem50a, Mmd2, Notch2, Smad7, Nrbp1, Flywch1, Rpl7l1, Klhl21, Gtf2e1, Cep85l, Acer3, Gm10033, Gpr62, Fam222b, Cib1, Top2a, Man1a2, Cand1, Tspan14, Dnajb9, Mrps6, Emc6,
Tgds, Sec24c, Zfp688, Mturn, Cers6, Pak2, Prpf8, Pon3, Cpox, Csgalnact2, Myo1e, Rarg, Taf6, Gpalpp1, Rpl28, Mtmr6, Zfp821, Trmt10c, Cmc2, Helz, Vav1, Gfus, Cdc25a, Naglu, Gm15612,
Zfp318, Stk4, Icosl, Eif4h, Med25, Zfta, 1700007L15Rik, Frmd6, Smim15, Ints6, Nsl1, Hsd11b2, Rps3, Dusp16, Slc27a4, Bid, Nadk, Ankrd10, Anapc1, Fbrsl1, Dusp7, Ltbr, Dock1, Exoc2, Prorp,
Trib1, Slc1a5, Alox5ap, Cmtm6, Ap4e1, Taf13, Gemin7, Gemin2, Twsg1, Slc39a14, H1f5, Dffb, Wnk1, Dhx29, Sys1, Adam10, Zfp93, D17H6S53E, Zcrb1, Mrps25, Slc25a4, Elovl3, Cnot4, Ints6l, Polr1has,
Rpap1, Cdk16, Whamm, Psmf1, Galk2, Atp11b, Rpl6, Fastkd5, Cd9, Simc1, Sub1, Camk1, Nckipsd, Bcl2l13, 6330418K02Rik, Tipin, Dexi, Brd3, Inppl1, Hsph1, Eci1, Rraga, Stoml2, Mettl5, Supt5,
Zup1, D130017N08Rik, Phf1, Cct8, Dapp1, Rab6a, Stambpl1, Nwd1, Taf5, Mtmr9, Gtf3c6, Atg4d, Zfp422, Ydjc, Txndc15, Degs1, Plin3, Tmem106b, Atox1, Pdia6, Hexim2, 2900060B14Rik, Mphosph6, Tor3a, Pofut4,
Nprl3, Tmtc3, Itpr1, Clic1, Plekha3, Smarcd2, H2az1, Sephs2, Dnajc27, Romo1, Fhl3, Rbbp5, Marchf8, H3c10, Uba6, Fzd7, Pop1, Ubxn2b, Mob3b, Ubox5, Dand5, Crbn, Rev1, Zfp219, Tiparp,
Pdrg1, Arc, Bms1, Rpf1, Cd28, Haus2, Idh3b, Nob1, Dph7, Luzp1, Polr2g, Arid5a, Bltp3a, Fam20c, Tnip2, Ypel5, Zfp558, Zc3hav1, Syce2, Cyb5r4, Dgkq, 4930473A02Rik, Gcsh, Pgap1, Dock8,
Zfp689, Gas5, Rdm1, Colec12, Rad52, Fbxw9, Plxna1, Eif3c, Bcl9, Snx14, Retsat, Snhg4, Pspc1, Ddx23, Plekho2, Mrps35, Cep120, Alad, Glis3, Rabl6, Cyren, Gm527, Kctd12, Txnip, Lamc1,
Hdac2, Golm1, Ppm1l, Unc119, Surf2, Kmt2c, Zfhx2, Taf3, Mecom, Miga1, Grcc10, Hk2, Lsm14b, Gapdh, Nfs1, Ndufv1, Eif4e3, Arhgap24, Kdm5a, 4933432I03Rik, Ccdc71, Esd, Swi5, Ulk1, 1300002E11Rik,
Cd72, Zfp938, Mettl22, Tsr3, 2700099C18Rik, Txnrd2, Ak4, Cited2, Nup88, Mfng, Tsc22d4, Ier3, Tbcel, Polr2j, BC023829, Tmem161a, Zfp748, Nudt16, Hmg20a, Slc60a2-ps1, Caprin1, Arhgdia, Fgd3, Mcee, Efr3a,
Ninj1, Hexb, Polr2e, Il12rb2, Tlr2, Zfp326, 4833439L19Rik, Tspan13, Zfp644, Nans, Tnfrsf12a, Mix23, Bend4, Cth, Osgin1, Zfp707, Enc1, Zcchc17, Rnd1, Gmpr, Rab43, Tubg1, 4921531C22Rik, Rnf169, Fbxo21,
Trem2, Tmem11, Tbl2, U2af1l4, Ddhd2, Ccl2, Srp72, Fam229b, Ddt, Mrpl58, Tmem209, Klf2, Slc7a5, Mxd1, Amotl1, Mfsd1, Pcnx4, Afg2b, S100a10, Mrps23, Hpcal1, Abl2, Rassf3, 3110082J24Rik, Mrpl16,
Zyg11b, Cdadc1, Rnf141, Zfp36, Sin3b, BC021614, Snhg8, Crlf3, Mkrn1, Fam3c, Donson, Prkra, Pelo, Lmbrd1, Matn3, Cdkal1, Plekhh3, Fli1, Ddx51, Selenoi, Ttyh2, Cyb5a, Thap7, Gm9958, Mrpl10, Ntng1,
Fmnl3, Tradd, Nudt5, Kcnq1ot1, Slc6a8, Fastkd3, Sdha, Tbrg1, Arl6ip4, Iqcc, Soat2, Acat2, Fan1, Slc29a1, Mrpl12, Tufm, Rgl1, Fyn, Slc29a2, Rab32, Tnf, Ndufs2, Gm11201, Plxna2, Mirlet7i, Ints15,
Ndufb6, Sucla2, Zfp551, Smpd4, Zfp36l2, Actn4, Cggbp1, Mterf4, Slc35d1, Appbp2os, 2510039O18Rik, Lgals1, Snrpb, Coq2, Fig4, Aldh1l1, Mcm3ap, Zfc3h1, Tspan31, Rps6kb1, Mfn1, Ssrp1, Slc2a8, Erich1, Mcoln1,
Nr1h2, Rab22a, Zfp12, Slc4a8, Nop16, Stt3a, Zfp709, Ppme1, Tomm34, Sacm1l, Csnk2a1, Bud31, Klc1, H2ax, H2bc18, Bnip1, Picalm, Sra1, Tecpr1, Zcchc4, Mrc1, Exoc4, Ptpn23, Pgrmc1, Rab11fip1,
Tbcb, Nr0b2, Spart, Plcg2, Lxn, Chaf1b, Impdh2, Rabepk, Slc7a8, Urm1, Zdhhc20, Tbc1d22b, Frs2, Minpp1, Eif4g3, Coa8, Coro1b, Sat1, Abhd2, Snhg5, Nol9, Zfp964, Dlx6, Hpgd, Zbtb43,
Rnf113a1, Errfi1, Psmb6, Bbx, Aagab, Ero1a, Ube2s, 2010016I18Rik, Hsf1, Fosb, Prrc2a, Atad2, Ppp1r3c, Psmg3, Acbd6, Mrps22, Mrfap1, Denr, Phactr4, Gmps, Cenpa, Septin11, Agbl5, Atp6v1e1, Sh3glb2,
Elf1, Cdan1, Actr5, Snx6, Pgap6, Amd2, Prkab1, Lyl1, Phc3, Cmtr2, Chpf, Fam3a, Mga, Nars2, Fam43a, Trp53i13, Slc4a1ap, Tnfaip2, Rufy2, Rnf8, Trim35, Zwint, Trappc2b, Zbtb11, Rspry1,
Zdhhc21, Ubl5, Sirt4, Mrpl49, Trp53bp2, Srebf2, Btf3l4, Klhl36, Pum1, Vps37b, Ubn2, Actb, Klhl9, Trp53, Gpr35, Ccnh, Bambi, Ttc17, Ifngr1, Scyl1, Rcn2, Pot1b, Ube2l6, Tle3, Alkbh1,
Stx17, Ucp2, Rnft1, Suv39h1, Zfp229, Ldah, Nipal3, Rnd3, Tigar, Sfn, Med17, Hadh, Med26, Zfp568, Zfp367, Cnnm4, Themis2, Ddx10, Rsu1, Msmo1, Itpripl1, Slc29a3, Dnajc25, Psmb4, Klhl8,
Dhdds, Gtf2b, Irf1, BC005561, Nherf1, Grap, 4930579G18Rik, Usp46, Hspa8, Zfp385a, Csrnp2, Mrps7, Tle4, Elk4, Zfp638, Zfp873, 4930471M09Rik, Sf1, Mettl21a, 1700003G18Rik, Poldip2, Mir5133, Dglucy, Tamalin, 3110040N11Rik,
Lrrc41, Hnrnpab, Polr3c, Vac14, Srsf5, Zdhhc7, Tpd52l2, Exosc2, Trp53cor1, Med12l, Ercc6, Ube2d1, Ssr3, Ids, Prkx, Zfp593, Exosc3, Diaph1, Siral2, Adap2, Unc45a, Aldh3b1, Bphl, Ice2, Espl1,
Timm29, Nsrp1, Eif4g2, Lhx8, Nelfa, Smg7, Rundc1, Srsf2, Ggct, Fignl1, Sptlc1, Mrps12, Gadd45g, Jun, Gm17455, 5031439G07Rik, Cebpd, H2bc4, Cnst, Atp5po, Pik3ap1, Selenow, Chdh, Prss27, Btbd1,
Ssh1, Bsx, Abtb2, Meis1, Cpne2, Ddi2, Spcs2, Gm16551, Tprg1l, Cyb5r3, Aldh9a1, Kbtbd2, Tex30, Ikbkb, Atp5f1b, Ntaq1, Agps, Naa25, Wbp4, Wdr26, Crebzf, Snrnp70, Bach1, Txndc16, Cpsf2,
Inafm2, Acer2, Fhod1, Rcan3, Stk17b, FUT10, Tppp3, Ep400, Tapt1, Prrc2b, Sntb2, Csf2ra, Nsd1, Tpcn1, Ccar2, Cklf, Lypla2, Vps4a, Mpp2, Fancd2, Srgap3, Ftl1, Taf2, Zbtb17, Slc38a2, Sat2,
Crnkl1, Prokr1, Ndufa11, Med18, Rad54l2, Sertad1, Icam1, Tubb6, Nuak2, Eef1e1, Apc, Gnl2, Rps27rt, 1700096K18Rik, Mir99ahg, Mcmbp, Otud3, Snhg17, Atp5mj, Ak8, 2810001G20Rik, Itpk1, Srsf6, Capza2, Tmem120a,
Gclc, Prdm2, Ngly1, Rab10, Psma7, Zfp862-ps, Gusb, Pdss1, Map3k1, Prxl2c, Rabif, Pcp4l1, Kitl, Mrpl50, Mtmr2, Tob1, Lgals8, Abcb1b, Ier2, 4930549G23Rik, Washc1, Lbh, Gna11, Eeig2, Gatm,
Uba52, Gramd1b, Prmt3, Ube2v2, Ccdc43, Agfg1, Cdc37, Tcerg1, Rnf103, Fut4, Rhob, Pfdn2, Kiz, Cpm, Pom121, Rps28, Sesn2, Gatd3a, Ctns, Slc35a5, Wdr75, Cops5, Kpna3, Snhg6, Rad23a,
Rgs19, Rasl11b, Rpl11, Neurl3, Wdr44, Snhg1, Faap24, Parp14, Hic2, Gtf3c3, Bfar, Sumf1, Dennd4a, Dync2i1, Fdxr, Rpl17, Tpbgl, Map3k4, Smarcad1, Gpatch1, 3110070M22Rik, Ube2a, Fadd, Tmem64, Vps29,
Ogt, Micu2, Sqstm1, H2-L, Tor1b, Dock6, Slc35e2, Bcl3, Cabyr, Opn3, Jagn1, Psma6, Sympk, AY074887, Rab3gap2, Sod1, Hsp90b1, Rfxap, Cyp4f13, Polr1g, Senp3, Klf3, Il27ra, Rp9, Terc,
Tmem223, Fkbp3, F8a, Pkd2, Ubiad1, Crb3, Tm9sf1, Lfng, Mir5130, Gemin6, Rgs2, Tmem177, Midn, Zfp346, Ccdc86, Rps12, Zfp664, Nop10, Lrig2, Hck, Map2k1, Tmem185b, Slc25a44, Exoc8, Pla2g2e,
Cpeb1, Vgll4, Rab26os, Hmgxb4, Epop, Asl, Prodh, Fdx1, Stx8, Stard5, Prrc1, Cbx7, Dusp2, Rsrp1, Xab2, Vps35, Ndnf, Asgr2, Tmod3, Letm2, Tcf12, Map2k4, Rgcc, Spp1, Helq,
Lpin1, Btg1, Spsb2, Peli1, Zfp40, Mrpl9, Snhg12, Ier5l, Tnfrsf1b, Bcap31, Aprt, Rtl5, E030011O05Rik, Plk2, Plxna3, Ripk2, Ptpn13, Tsfm, Zfyve16, Vps45, Rab3il1, Nit1, Cirbp, Cstf1, Akip1,
Ppp1r13b, Farsa, Gm14169, Fam111a, Ubr2, Khdrbs1, Nudt6, Tuba4a, Leng1, Zfand5, Stxbp2, Arhgap10, Zfp146, Itpa, Pepd, Sugct, Adsl, Ccdc117, Cebpa, Cog3, Abhd17a, Ypel1, Ddx47, Hhex, AB124611,
Harbi1, Qrich1, Chd2, Hpf1, Thoc2, Dtd2, Kctd5, Gadd45gip1, Kcnj2, Tha1, Fis1, Gm7367, Cyc1, Ptpdc1, Atp23, Sigmar1, Hsd17b11, Sanbr, Ddx21, Znrf2, Hace1, Zfyve1, Polr2i, Vcl, 4833418N02Rik,
Xpnpep3, Pias4, Pmaip1, Cdk10, Prkdc, Hnrnpk, Sox7, Slc16a10, Nudt4, Stat2, Nudt17, Serpini1, Tdrkh, Engase, Phf14, Hnrnph1, Pkp4, 2310011J03Rik, Herpud1, Nme4, Dhrs11, Mrps24, Zfp275, Ptrh1, Ywhag,
BC029214, Epb41l4aos, Atp10d, Acp2, Tmem86a, Piezo1, Lsm7, Por, Hmga2, Pttg1ip, Laptm5, Hemk1, Etfb, Rpl10, Flvcr1, Luc7l, Lpar1, Gdf15, Ndufaf6, Psmc5, Fam167b, Lmna, Vps25, Prps1, H4c14,
Osbpl8, Psmd5, Hsp90ab1, Zfp324, Polh, Dmac2, Zswim3, 1810012K16Rik, Spsb1, Rbm12, H2-Ab1, Atg101, Pabpc1, Rnf10, Nup85, Lactb2, Mecr, Dnajc16, Tmem8b, Rufy4, Rnf145, B2m, Rars1, Ddx3x, Snx9,
Tgoln1, Tesk2, Sbds, Arl6ip5, H2-D1, Prpf19, H4c6, H3c6, Acbd3, Commd2, Fancm, Lrpap1, Rogdi, Ctbs, Jcad, Hadha, Pkn1, Pak1, Sil1, Extl3, Psma5, H2-Q4, Fuca1, Pak4, Fam151b, Rexo5,
Mtr, Fgd2, Mpzl2, Trappc13, Mapk1ip1l, H3f3b, Ptgs2os, Akap9, Glrx3, Rps9, Insig1, Mrps26, Trmt1l, Rnf149, Pank2, Mamdc4, Eed, Lpcat1, Orc5, Endog, Dyrk1b, Pelp1, Stx1a, Jpt1, Cox17,
Ankrd39, Lemd3, Ccz1, Gnpnat1, Azin1, Cited4, Pclaf, Acvr1b, Sfr1, Hnrnph3, Selenoo, Fimp1, Rdh14, Abhd17c, Ppp1r8, Creg1, Nemp1, H4c4, Napa, Cript, D3Ertd751e, Mob1a, Telo2, Sack1d, Arrdc3,
Papola, Riok3, Dedd2, Ints1, Slc3a2, Esyt2, Bin2, Slc39a13, Ppid, Trim56, Rad17, Rdh13, Idh3a, Wsb1, Mef2a, Rbm27, Ccdc32, Eef2, Tpx2, Itgb3bp, Ier5, Ahr, 6330549D23Rik, Dph2, 4930578M01Rik,
Git2, Ppp1r18, S100a11, Mark3, Sh3bgrl2, Alg9, 5430405H02Rik, Cnbd2, Washc4, Fam32a, Ext2, Layn, Zfp248, Tec, Ca12, Znhit2, Mysm1, Lrp2, Dnttip2, Wdr74, Gmip, Galnt7, Pex11g, Mfsd12, Trub1,
Nmt2, Mylip, Hddc2, Plcb3, 1700001G17Rik, Sccpdh, 1110006O24Rik, Vamp1, Aacs, Coq9, Pdcd2l, Ttll4, Snhg7, Map1s, Drg2, 1700001G11Rik, R3hdm4, Hyi
